CD8+ Naive T 2 CL0000900
Homo sapiens, Enrichr library Azimuth Cell Types 2021

Set type: marker genes of a cell type
Resource: https://azimuth.hubmapconsortium.org/

Genes (10):
- CCR5 (C-C motif chemokine receptor 5)
- CD38 (CD38 molecule)
- TNFRSF9 (TNF receptor superfamily member 9)
- CHI3L2 (chitinase 3 like 2)
- SIRPG (signal regulatory protein gamma)
- CD8A (CD8 subunit alpha)
- LRRN3 (leucine rich repeat neuronal 3)
- CD8B (CD8 subunit beta)
- LEF1 (lymphoid enhancer binding factor 1)
- SOX4 (SRY-box transcription factor 4)
